regulation of pronephros size
Homo sapiens, Gene Ontology annotations

Any process that modulates the size of a pronephric kidney.

Identifier: GO:0035565
Synonyms: regulation of pronephric kidney size
Parent terms: is a regulation of kidney size; part of pronephros morphogenesis
Aspect: biological process
Evidence codes: IMP mutant phenotype

Genes annotated directly (1):
- HNF1B (HNF1 homeobox B): involved in, IMP PMID:15355349

Shown not to apply (1):
- HNF1A (HNF1 homeobox A): involved in, IMP PMID:15355349
